GO term: RNA polymerase III type 3 promoter sequence-specific DNA binding
Species: Canis lupus familiaris
Database: Gene Ontology annotations
Description: Binding to a sequence of DNA that is a part of a type 3 promoter that controls transcription by RNA polymerase III (Pol III). A type 3 Pol III promoter is composed of elements upstream of the transcription start site, including a TATA box. The human U6 snRNA gene has a type 3 promoter. Type 3 Pol III promoters have not been observed in S. cerevisiae.
Identifier: GO:0001006
Parent terms: is a RNA polymerase III cis-regulatory region sequence-specific DNA binding
Aspect: molecular function
Evidence codes: IBA biological aspect of ancestor; IEA electronic annotation

Genes annotated directly (2):
- BDP1 (B double prime 1, subunit of RNA polymerase III transcription initiation factor IIIB): enables, IBA
- SNAPC4 (small nuclear RNA activating complex polypeptide 4): enables, IBA; IEA

Genes annotated directly: enables, IEA (6):
A0A8I3NL68, A0A8I3S594, BRF1, BRF2, MAF1, MTOR
